Organism: Homo sapiens
Source: Alliance of Genome Resources disease annotations
Evidence codes: IAGP association of genotype and phenotype

Associated genes (1):
- LRP5 (LDL receptor related protein 5): implicated, IAGP

Disease: exudative vitreoretinopathy 4
An exudative vitreoretinopathy that has material basis in homozygous, compound heterozygous, or heterozygous mutation in the LRP5 gene on chromosome 11q13.2.
Identifier: DOID:0111411
Synonyms: EVR4
Parent terms: is a exudative vitreoretinopathy; is a autosomal genetic disease
